ribosomal protein S6 kinase activity
Canis lupus familiaris, Gene Ontology annotations

Catalysis of the reaction: ribosomal protein S6 + ATP = ribosomal protein S6 phosphate + ATP.

Identifier: GO:0004711
Parent terms: is a protein serine/threonine kinase activity
Aspect: molecular function
Evidence codes: IBA biological aspect of ancestor; IEA electronic annotation

Genes annotated directly (2):
- RPS6KA6 (ribosomal protein S6 kinase A6): enables, IBA
- RPS6KA2 (ribosomal protein S6 kinase A2): enables, IEA
